# PRDM16

Organism: Homo sapiens
Source: Harmonizome dataset Pathway Commons Protein-Protein Interactions
Set type: interacting protein
Association: protein-protein associations from low-throughput or high-throughput protein-protein interaction data
Measurement: association by data aggregation

PR domain containing 16. The reciprocal translocation t(1;3)(p36;q21) occurs in a subset of myelodysplastic syndrome (MDS) and acute myeloid leukemia (AML). This gene is located near the 1p36.3 breakpoint and has been shown to be specifically expressed in the t(1:3)(p36,q21)-positive MDS/AML. The protein encoded by this gene is a zinc finger transcription factor and contains an N-terminal PR domain. The translocation results in the overexpression of a truncated version of this protein that lacks the PR domain, which may play an important role in the pathogenesis of MDS and AML. Alternatively spliced transcript variants encoding distinct isoforms have been reported. [provided by RefSeq, Jul 2008] (NCBI Entrez Gene Database, 63976)

Genes (79):
APEX1, ARID1A, ARID2, BRCA1, BRD7, BTAF1, CABIN1, CHRAC1, CKAP5, CLOCK, CTBP1, CTCF, DDX39B, DNTTIP1, EHMT1, EHMT2, ESRRA, GTF2I, HDAC1, HDAC2, HMGB1, HMGB2, HMGB3, HPF1, INO80E,
MBD2, MDC1, MDM2, MIDEAS, MTA3, MTCL3, NAV3, NFATC2, NFIA, NFIC, NGEF, NR2F1, NR2F2, NR2F6, PARP2, PATJ, PCNA, PKNOX1, POLE2, PPP6R3, RAD50, RAN, S100A8, SAP130, SIN3B,
SKI, SMAD2, SMAD3, SMARCB1, SMARCC2, SMARCE1, SP1, SP3, TERF2, TERF2IP, TFAP4, TFCP2, TFCP2L1, THYN1, TOPBP1, TTF2, UBC, UBP1, UHRF2, USF2, VRK1, WIZ, YEATS2, ZBTB7A, ZBTB7B,
ZHX3, ZNF335, ZNF462, ZZZ3

Link: http://www.ncbi.nlm.nih.gov/gene/63976
